Organism: Mus musculus
Source: Mouse Genome Informatics, Mammalian Phenotype annotations of single-gene genotypes

Genes whose perturbation gives this phenotype (5):
- Mirc32: Mirc32<tm1.2Jtm>/Mirc32<tm1.2Jtm> PMID:24855947
- Hgfac (hepatocyte growth factor activator): Hgfac<tm1Hk>/Hgfac<tm1Hk> PMID:15521012
- Akr1b8 (aldo-keto reductase family 1, member B8): Akr1b8<tm1Dgen>/Akr1b8<tm1Dgen> PMID:25538260
- Ace2 (angiotensin converting enzyme 2): Ace2<em1Cya>/Y PMID:33097186
- Misp (mitotic spindle positioning): Misp<em2Nsas>/Misp<em2Nsas> PMID:36596561

Phenotype: impaired intestine regeneration
decrease in the renewal, repair, and/or regrowth of intestinal tissue following injury or disease
Identifier: MP:0031319
Synonyms: decreased intestinal regeneration; decreased intestine regeneration; impaired intestinal regeneration; reduced intestinal regeneration; reduced intestine regeneration
Parent terms: is a abnormal intestine regeneration
